Organism: Homo sapiens
Source: Enrichr library ARCHS4 TFs Coexp
Set type: genes whose expression correlates most with the named gene across public RNA-seq samples
Resource: http://amp.pharm.mssm.edu/archs4

Genes (299):
HSPA4, MYLK3, BTBD7P1, SHOX, BTBD9, RP5-1042K10.12, CFAP251, TXN, TIMM50, HNRNPA1P54, RPL24P2, UBE2W, RP11-283C24.2, RP11-325O24.5, C20orf173, NEDD4L, DNMT3A, PLD5, MTHFD2P1, BCDIN3D, CCNI2, ATAD3C, LINGO2, RNF168, UBTFL9,
LTO1, SPATA4, FBXL18, COX17, PIPSL, ZNHIT1, NEDD9, DPPA4, MAP6, AHDC1, CNOT6L, S1PR2, DIS3L, LRAT, GPR35, RP11-93O17.2, USP8, STK33P1, HLA-DQA1, GDPD1, HNRNPA1P40, OR7E104P, RP11-360D2.1, SLITRK4, PGBD4,
MLLT3, RPL24, IGLJ3, RPLP0P2, FAM209A, HEPACAM, NABP1, CTC-441N14.4, HTATSF1P1, ZC3H8, FANK1, HMGB4, CTC-479C5.6, AP1M1, WIPF2, GTF2IP13, PPARA, WT1, PTGIR, ZNF414, KCNJ2, EEF1A1P31, ZC2HC1C, AC000367.1, MMACHC,
RNF122, GOLGA6A, ELOC, AC111155.1, LCMT2, VRK3, LENG9, GDPGP1, S100A2, APOBEC3D, AC006509.7, CD47, RPS6KA6, RP11-324H7.1, SCAND2P, RPS15AP12, FAM124A, FAM184B, LRRC37A, PCDH9, CTAGE1, SPG7, SLITRK5, FOXD4, GJD2,
CSMD1, COA8, RP11-179A10.2, AC073055.2, FGF23, KLLN, SPANXN4, PGM5P2, HLA-V, TPH1, FADS3, MIX23, CYLC1, RPL26L1, DNAJB7, RP11-44M6.3, CACNA1D, HS3ST1, MAST4, PDE11A, GPM6A, PPM1N, RP11-7F17.1, GPR85, STRIP2,
CT45A5, CTD-2218G20.1, RP11-24B13.2, RP11-328L11.1, RPL17P25, CADM1, ARHGEF26, DOCK7, GBP1P1, PAQR8, BMPR1B, NTNG1, GMFB, AC007365.4, DMRT1, CACNA1A, NDP, BTN3A2, MATR3, SPANXD, RGS12, ZNF26, LRTM1, ERCC4, CPEB1,
NEUROD1, ZNF121, ZNF585B, RBFOX3, RP3-499B10.3, MYH16, HYPK, RP11-727F15.14, MARVELD2, ALG14, RILPL1, SLC60A2P1, LMOD3, MRPS23, RP11-43P5.1, GON4L, ZNF302, RPSAP48, RPS15AP38, HSFY1P1, WIPF3, CACNG2, NEGR1, TNFSF13B, MROH7,
OR11K1P, GPR153, RPL36AP39, NCOR1P1, AC069154.4, ZNG1C, CRB2, RAD54L2, OR7E101P, PZP, LELP1, FLVCR1, LRRC69, RP4-569D19.5, EVX1, RPL17P20, ZNF688, TMCO5B, STAG2, BPNT1, ACOT13, BTBD19, RPL17P43, TTC28, LPAR4,
MAVS, MISFA, RIC8B, RP5-1174J21.1, RP11-588L15.1, DNASE1, MYO9A, CAPZA3, ARID3A, NOG, GOLGA6L1, RP11-259G18.2, TXNDC17, OXA1L, SNX22, SPANXN2, LIPH, PDGFA, C10orf120, CNNM2, CHST5, PLAC1, SLC2A4, GNRHR2, RSKR,
SCLY, SDC3, ZP3RP, RPL35, RP3-399J4.2, AC092933.4, RPL17P11, GTF2H5, ZBTB8A, RP11-383G10.3, NEUROD2, SIX3, LHX5, RAB12, ZNF397, TBR1, TMCO2, YIPF4, FAM209B, SINHCAFP3, MIXL1, NEK8, PCDHB1, PPIAL4G, LYLDT1,
SPANXN1, RP11-113I24.1, SPANXN5, ABL2, H4C2, CXorf51B, SULT1A1, NPM1P40, SENP2, CIMIP2A, AC073065.3, IRF2BPL, RPL37P6, TTC7B, RP11-814E24.1, OR7E156P, PLEKHA3, CTD-2062F14.2, CT45A3, KCNJ15, ATP5F1E, MT2A, Z97634.3, CEP43, EYA1,
ME2, EMX2, CT45A2, NDUFV3, PSG2, SLC35G5, DCUN1D3, FOXP1, RP11-20O24.4, PAQR7, RP11-290O12.1, EQTN, SPATA17, SLC25A48, CXCL14, NANOS3, KCNJ3, RP5-928E24.4, KLHL35, RNF24, NPIPA3, MYO10, ATXN3L, HMGN1P14

Set: MAFF human tf ARCHS4 coexpression
